Phenotype: resistance to chemicals: decreased (methotrexate)
Species: Saccharomyces cerevisiae S288C
Database: Saccharomyces Genome Database phenotype annotations
Parent terms: is a resistance to chemicals: decreased

Genes whose perturbation gives this phenotype (81):
- RPA43 (DNA-directed RNA polymerase I subunit RPA43): reduction of function, systematic mutation set PMID:34663920
- ATG29 (Atg29p): null, heterozygous diploid, systematic mutation set PMID:14718172
- NEW1 (New1p): reduction of function, systematic mutation set PMID:34663920
- FOL2 (GTP cyclohydrolase I): null, heterozygous diploid, competitive growth PMID:14718668; null, heterozygous diploid, systematic mutation set PMID:24360837
- YAP6 (Yap6p): null, heterozygous diploid, systematic mutation set PMID:24360837
- YOR072W (uncharacterized protein): null, heterozygous diploid, competitive growth PMID:14718668
- YBR242W (5'-deoxynucleotidase): null, heterozygous diploid, systematic mutation set PMID:14718172
- YEL025C (uncharacterized protein): null, heterozygous diploid, systematic mutation set PMID:14718172
- HHO1 (histone H1): null, heterozygous diploid, systematic mutation set PMID:14718172
- EAF1 (Eaf1p): null, heterozygous diploid, systematic mutation set PMID:14718172
- FLO11 (Flo11p): null, heterozygous diploid, systematic mutation set PMID:14718172
- DFR1 (dihydrofolate reductase): null, heterozygous diploid, competitive growth PMID:14718668; null, heterozygous diploid, systematic mutation set PMID:14718172; null, heterozygous diploid, systematic mutation set PMID:24360837
- SLT2 (mitogen-activated serine/threonine-protein kinase SLT2): reduction of function, systematic mutation set PMID:34663920
- YPS5 (Yps5p): null, heterozygous diploid, systematic mutation set PMID:14718172
- CHD1 (chromatin-remodeling ATPase CHD1): reduction of function, systematic mutation set PMID:34663920
- RQC2 (Rqc2p): null, heterozygous diploid, systematic mutation set PMID:14718172
- FOL1 (trifunctional dihydropteroate synthetase/dihydrohydroxymethylpterin pyrophosphokinase/dihydroneopterin aldolase FOL1): null, heterozygous diploid, competitive growth PMID:14718668; null, heterozygous diploid, systematic mutation set PMID:24360837
- ANK1 (ankyrin repeat-containing protein ANK1): null, heterozygous diploid, systematic mutation set PMID:14718172
- CDA2 (chitin deacetylase CDA2): null, heterozygous diploid, systematic mutation set PMID:24360837
- MSN4 (stress-responsive transcriptional activator MSN4): reduction of function, systematic mutation set PMID:34663920
- RAD55 (putative DNA-dependent ATPase RAD55): reduction of function, systematic mutation set PMID:34663920
- GLO3 (ADP-ribosylation factor GTPase-activating protein): reduction of function, systematic mutation set PMID:34663920
- SKO1 (Sko1p): null, heterozygous diploid, systematic mutation set PMID:14718172
- RKR1 (ubiquitin-protein ligase RKR1): null, heterozygous diploid, systematic mutation set PMID:14718172
- ECM22 (Ecm22p): reduction of function, systematic mutation set PMID:34663920
- EXG1 (glucan 1,3-beta-glucosidase): null, heterozygous diploid, systematic mutation set PMID:24360837
- PHO23 (Pho23p): reduction of function, systematic mutation set PMID:34663920
- BIM1 (microtubule-binding protein BIM1): reduction of function, systematic mutation set PMID:34663920
- TMA23 (Tma23p): null, heterozygous diploid, systematic mutation set PMID:14718172
- PTK2 (protein kinase PTK2): reduction of function, systematic mutation set PMID:34663920
- RRT14 (Rrt14p): reduction of function, systematic mutation set PMID:34663920
- UBA2 (E1 ubiquitin-activating protein UBA2): null, heterozygous diploid, systematic mutation set PMID:14718172
- DDL1 (putative carboxylic ester hydrolase): null, heterozygous diploid, systematic mutation set PMID:14718172
- VPS75 (Vps75p): null, classical genetics PMID:19172749
- POP2 (CCR4-NOT core DEDD family RNase subunit POP2): null, heterozygous diploid, systematic mutation set PMID:24360837
- TYW3 (tRNA methyltransferase TYW3): null, heterozygous diploid, systematic mutation set PMID:14718172
- DUT1 (bifunctional dITP/dUTP diphosphatase): null, heterozygous diploid, systematic mutation set PMID:24360837
- ESF1 (pre-rRNA-processing protein ESF1): null, heterozygous diploid, systematic mutation set PMID:14718172
- MRC1 (chromatin-modulating protein MRC1): reduction of function, systematic mutation set PMID:34663920
- EST2 (telomerase reverse transcriptase): null, heterozygous diploid, systematic mutation set PMID:24360837
- TRS20 (TRAPP subunit TRS20): null, heterozygous diploid, systematic mutation set PMID:14718172
- YBT1 (bile acid-transporting ATPase YBT1): null, heterozygous diploid, competitive growth PMID:14718668; null, heterozygous diploid, systematic mutation set PMID:24360837; null, homozygous diploid, systematic mutation set PMID:24360837
- YJR056C (uncharacterized protein): reduction of function, systematic mutation set PMID:34663920
- RSO55 (Rso55p): null, heterozygous diploid, systematic mutation set PMID:24360837
- RPD3 (histone deacetylase RPD3): reduction of function, systematic mutation set PMID:34663920
- FLR1 (Flr1p): null, heterozygous diploid PMID:10572257
- VMA2 (H(+)-transporting V1 sector ATPase subunit B): reduction of function, systematic mutation set PMID:34663920
- COQ11 (ubiquinone biosynthesis protein COQ11): null, heterozygous diploid, systematic mutation set PMID:24360837
- DOA4 (ubiquitin-specific protease DOA4): null, heterozygous diploid, systematic mutation set PMID:14718172
- CYC3 (holocytochrome c synthase CYC3): null, heterozygous diploid, systematic mutation set PMID:14718172
- MKK1 (mitogen-activated protein kinase kinase MKK1): reduction of function, systematic mutation set PMID:34663920
- FMP25 (Fmp25p): null, heterozygous diploid, systematic mutation set PMID:14718172
- SAT4 (serine/threonine protein kinase SAT4): reduction of function, systematic mutation set PMID:34663920
- CIN1 (Cin1p): null, heterozygous diploid, systematic mutation set PMID:14718172
- MEC3 (Mec3p): null, heterozygous diploid, systematic mutation set PMID:24360837
- RPC53 (DNA-directed RNA polymerase III subunit C53): reduction of function, systematic mutation set PMID:34663920
- NUP2 (nucleoporin NUP2): reduction of function, systematic mutation set PMID:34663920
- MKK2 (putative mitogen-activated protein kinase kinase MKK2): null, heterozygous diploid, systematic mutation set PMID:14718172
- SIP3 (Sip3p): null, heterozygous diploid, systematic mutation set PMID:24360837
- NKP2 (Nkp2p): null, heterozygous diploid, systematic mutation set PMID:24360837
- TIM13 (protein translocase subunit TIM13): null, heterozygous diploid, systematic mutation set PMID:14718172
- CAB5 (putative dephospho-CoA kinase): null, heterozygous diploid, systematic mutation set PMID:14718172
- TMA19 (Tma19p): reduction of function, systematic mutation set PMID:34663920
- VPS74 (Vps74p): reduction of function, systematic mutation set PMID:34663920
- SKS1 (putative serine/threonine protein kinase SKS1): null, heterozygous diploid, systematic mutation set PMID:14718172
- YLR287C (uncharacterized protein): null, heterozygous diploid, systematic mutation set PMID:24360837
- RAD27 (multifunctional nuclease RAD27): null, heterozygous diploid, systematic mutation set PMID:14718172
- SPP1 (Spp1p): null, heterozygous diploid, systematic mutation set PMID:14718172
- ECM38 (gamma-glutamyltransferase): null, heterozygous diploid, systematic mutation set PMID:24360837
- SNF1 (AMP-activated serine/threonine-protein kinase catalytic subunit SNF1): reduction of function, systematic mutation set PMID:34663920
- CDC26 (anaphase promoting complex subunit CDC26): null, heterozygous diploid, systematic mutation set PMID:14718172
- RPS30A (40S ribosomal protein eS30 RPS30A): null, heterozygous diploid, systematic mutation set PMID:24360837
- TPK1 (cAMP-dependent protein kinase catalytic subunit TPK1): reduction of function, systematic mutation set PMID:34663920
- SIC1 (cyclin-dependent protein serine/threonine kinase inhibiting protein SIC1): reduction of function, systematic mutation set PMID:34663920
- YMR245W: null, heterozygous diploid, systematic mutation set PMID:14718172
- PIL1 (lipid-binding protein PIL1): reduction of function, systematic mutation set PMID:34663920
- ACA1 (Aca1p): null, heterozygous diploid, systematic mutation set PMID:14718172
- MRP49 (mitochondrial 54S ribosomal protein mL61 MRP49): null, heterozygous diploid, systematic mutation set PMID:14718172
- CHL1 (DNA helicase): reduction of function, systematic mutation set PMID:34663920
- RPC82 (DNA-directed RNA polymerase III subunit C82): reduction of function, systematic mutation set PMID:34663920
- EFT2 (elongation factor 2): reduction of function, systematic mutation set PMID:34663920
